bBAF complex
Homo sapiens, Harmonizome dataset GO Cellular Component Annotations 2023

Link: http://amigo.geneontology.org/amigo/term/GO:0140092
Set type: cellular component
Association: gene-cellular component associations from curated gene annotations
Measurement: association by literature curation

Genes (10):
SMARCE1, ARID1A, SMARCB1, ACTL6B, ARID1B, SMARCA2, SMARCD2, ACTB, SMARCA4, SMARCC2
